# negative regulation of bacterial-type flagellum assembly

Organism: Escherichia coli K-12
Source: Gene Ontology annotations
Aspect: biological process
Evidence codes: IEA electronic annotation; IMP mutant phenotype

Any process that stops, prevents or reduces the frequency, rate or extent of bacterial-type flagellum assembly.

Genes annotated directly (3):
- fliT (flagellar biosynthesis protein FliT): involved in, IEA
- dgcZ (diguanylate cyclase DgcZ): acts upstream of or within, IMP PMID:18713317
- ybjN (protein YbjN): involved in, IMP PMID:21980417

Identifier: GO:1902209
Synonyms: down regulation of bacterial flagellum assembly; down regulation of bacterial-type flagellum assembly; down-regulation of bacterial flagellum assembly; down-regulation of bacterial-type flagellum assembly; downregulation of bacterial flagellum assembly; downregulation of bacterial-type flagellum assembly
Parent terms: is a negative regulation of cell projection organization; is a negative regulation of organelle assembly; is a regulation of bacterial-type flagellum assembly
Regulates: negatively regulates bacterial-type flagellum assembly
